Disease: orofaciodigital syndrome XVII
Species: Mus musculus
Database: Alliance of Genome Resources disease annotations
Description: An orofaciodigital syndrome that has material basis in homozygous mutation in the INTU gene on chromosome 4q28.
Identifier: DOID:0080289
Synonyms: OFD17; OFDS XVII; oral-facial-digital syndrome, type XVII; OROFACIODIGITAL SYNDROME 17
Parent terms: is a autosomal recessive disease; is a orofaciodigital syndrome
Evidence codes: IEA electronic annotation

Associated genes (1):
- Intu (inturned planar cell polarity protein): implicated via orthology, IEA based on INTU (Hsa)
